# ZNF594 (zinc finger protein 594)

Organism: Homo sapiens
Source: ChEA3 tissue library, adipose
Content: genes co-expressed with the factor in samples of this tissue

Co-expressed genes (300):
BRDT, ANKRD45, RP11-603B24.1, RPL29P33, TPT1P9, C12orf56, TPK1, NEMP2, CD200R1, SAMD14, PRICKLE3, RPP38, MBOAT1, CABLES2, TMEM68, AMZ2P1, MARCKSL1P2, HPGDS, GTF2H2C, LRRN1, RBM14, SERTAD3, ZNF254, GSG1L, ZKSCAN2,
RNGTT, PLPP2, APAF1, CTD-2026D20.3, RPUSD4, MAP3K4, BCL10, IQCE, COG5, TUBGCP4, DENND5B, MIER2, L3MBTL2, STAMBPL1, ARMCX4, MPPE1, COQ5, GGPS1, DMGDH, ARHGAP32, TBCK, MORC3, SPPL3, PRKAG2, KATNAL1,
TCP11L2, LSM10, SKIC2, FNBP1, WDR7, KCNA2, GTF2A1, SOX11, B9D2, D2HGDH, SETBP1, TSC1, NOL3, PDGFRL, VRK2, LDLRAD4, NDEL1, HOXB4, WAPL, GFOD1, AC006509.7, TRANK1, RSPRY1, TBC1D10B, SHANK1,
EGLN1, N4BP1, ZNF37A, SNX13, KIAA0232, MEA1, KPNA3, CLK4, MVB12A, CCDC93, GAN, ZFX, CAMKK2, MOB3A, HSF1, ISYNA1, ANKFY1, ATP5MC3, PLEKHG2, PACSIN2, RASGRP3, FXYD1, BAG1, ANKRD36, BACE1,
CHST3, HERC4, STXBP5, TMEM120B, MAP2K3, RO60, DPYD, KLF15, ANKHD1, PBRM1, ZFAND3, PITPNA, CLN5, KDELR3, CPSF2, VPS35, ARPC1A, DENND3, TPTEP1, NSFL1C, CSKMT, SH3BP2, SNHG32, SLC2A1, COPS6,
MAPK1, SLC2A4, RBBP4, FNTA, ANKRD36C, LGMN, CLIC5, FLRT2, RABGGTB, PIK3IP1, NPLOC4, KLHL21, NUFIP2, RP11-701H24.9, ARMC10, CAMK2D, RPL3, MEGF8, BTN3A2, TBC1D14, PBX1, PIGT, NGRN, EIF3A, MAST4,
ARID1B, H2BC18, CEBPD, UBAP2, EPS15, DDX39B, MTCO2P3, RP11-15D14.2, RP11-130N24.2, DLGAP5P1, RP11-643N23.1, MRPL57P1, RP11-407A16.8, AC106883.1, RP11-427G18.1, ARL2BPP8, RP5-1100H13.3, OR5H5P, AC006328.9, AC009494.3, AC010141.1, RP11-24P24.1, KRT16P5, RP11-42L13.2, RP1-202I21.3,
RFC3P1, TSPY20P, RP11-268G12.2, CDY1B, DEFB133, USP9YP34, RP5-1193P9.4, CTD-2526L21.2, RP11-196D18.2, RP11-157E21.2, AC007064.22, IGHD3-10, SQSTM1P1, RP11-134N8.2, RP11-76H14.5, VN1R36P, RP11-45H22.2, RP11-281H11.2, RP11-421E17.4, DNM1P48, RP11-1O2.2, AC087499.8, PRELID3BP2, ROBO2P1, YRDCP3,
IGHVIII-67-3, CDRT15P5, CIR1P3, IGHD2-8, C1QL1P1, WBP1LP11, MEMO1P5, RP11-441G8.1, MTCO1P44, AP1B1P2, TRIM60P3Y, KB-288A10.19, FTH1P9, MRPS16P3, RP6-166C19.22, AC137527.2, RPS28P8, RP11-313I2.13, CH17-223I5.10, CRYGGP, RP11-758M4.3, RP11-1J4.1, KRTAP25-1, AC009947.2, CTD-2579N5.4,
RP11-643A5.1, RP13-359K18.1, FAM197Y1P, OR1M4P, RP11-82O2.2, CTC-461H2.3, RP11-529A4.10, RP11-321E2.11, GU182339.6, AC053503.2, RP11-161P17.2, RP4-608O15.4, USP9YP11, RP11-75A5.1, TRAPPC2P9, RP11-484M3.5, GNG5P5, AC011155.1, LSM1P2, RP11-5P18.11, RP11-183E24.1, PYY3, RP11-1396O13.15, SNX3P1Y, AC007967.2,
AARS1P1, ABC8-43014700C16.1, AC005042.1, AC006335.10, AC006499.9, AC007322.3, AC007322.5, AC007742.3, AC008622.1, AC009121.1, LINC03052, AC010086.5, AC010141.8, AC010154.2, AC010518.3, AC011380.1, AC012363.1, AC016734.1, AC017019.1, AC018902.1, AC022210.1, AC026449.1, AC055866.1, AC063956.1, AC063956.2,
AC069157.1, AC069499.1, AC073130.2, AC087651.1, AC091304.1, AC097463.2, AC098784.1, AC104581.1, AC105009.1, AC126407.1, AC127391.3, AF196972.10, AL049872.1, AL133475.1, AL135842.1, AL138751.1, AL158839.1, AL162426.1, AL356135.1, AP000350.7, AP001506.1, AP001888.1, BTG4P1, CDY12P, CDY13P
